Organism: Homo sapiens
Source: Harmonizome dataset Sanger Dependency Map Cancer Cell Line Proteomics
Set type: cell line
Association: gene-cell line associations by differential expression of genes across cell lines
Measurement: protein expression by mass spectrometry

Higher abundance (99):
ABCB8, ABCC1, ABCC3, ACACA, ACO1, ADH1C, AGFG1, AGR2, AKR1B1, AKR1B10, AKR1C2, AKR1C3, AKR1D1, ALDH3B1, ALDH9A1, AMACR, ANKRD13A, ANXA4, ASS1, ATP2A2, B4GALT5, BLVRB, BZW1, CA12, CAPN7,
CCNT1, CD2AP, CDC42BPB, CERS2, CMAS, CMBL, COX6B1, CPS1, CRYZ, CYCS, DIS3L2, DNAJA1, DNM1, DNM1L, DUSP23, EIF4A3, FAM120A, FBXO2, FGD4, FLVCR1, G6PD, GATAD1, GCLM, GLRX, GPI,
GSR, H6PD, IDH1, IL18R1, INPPL1, ITM2B, KYNU, LACTB2, LPCAT1, LRRC8E, MAP7, ME1, METAP2, MRPS35, NAMPT, NANS, NPC1, NQO1, PDCD6, PDXK, PECR, PGD, PTGR1, PTPN13, RBM42,
RHOF, RUFY1, S100P, SDHA, SDSL, SFN, SHTN1, SLC4A2, SOD2, SQSTM1, SRXN1, STAT3, TKT, TNFAIP2, TOM1, TRUB1, TXN, TXNRD1, TYMP, UGDH, WDR4, ZC3HAV1, ZFAND1, ZNF768

Lower abundance (99):
- ABCB7 (ATP binding cassette subfamily B member 7)
- ACOT8 (acyl-CoA thioesterase 8)
- ADD1 (adducin 1)
- AMPH (amphiphysin)
- AP1S1 (adaptor related protein complex 1 subunit sigma 1)
- ARHGAP30 (Rho GTPase activating protein 30)
- ARPP19 (cAMP regulated phosphoprotein 19)
- AURKA (aurora kinase A)
- BCAP29 (B cell receptor associated protein 29)
- BPHL (biphenyl hydrolase like)
- C11orf68 (chromosome 11 open reading frame 68)
- C15orf40 (chromosome 15 open reading frame 40)
- CCDC12 (coiled-coil domain containing 12)
- CDC42EP1 (CDC42 effector protein 1)
- CDH6 (cadherin 6)
- CDK16 (cyclin dependent kinase 16)
- CEBPD (CCAAT enhancer binding protein delta)
- CEP97 (centrosomal protein 97)
- CHML (CHM like Rab escort protein)
- CLPB (ClpB family mitochondrial disaggregase)
- CSNK1E (casein kinase 1 epsilon)
- CYBRD1 (cytochrome b reductase 1)
- DCAF16 (DDB1 and CUL4 associated factor 16)
- DCTN5 (dynactin subunit 5)
- DPP4 (dipeptidyl peptidase 4)
- DTNA (dystrobrevin alpha)
- ENOPH1 (enolase-phosphatase 1)
- FAM32A (family with sequence similarity 32 member A)
- FARS2 (phenylalanyl-tRNA synthetase 2, mitochondrial)
- FKBP8 (FKBP prolyl isomerase 8)
- FOSL1 (FOS like 1, AP-1 transcription factor subunit)
- GATAD2B (GATA zinc finger domain containing 2B)
- GEMIN5 (gem nuclear organelle associated protein 5)
- GNAI2 (G protein subunit alpha i2)
- GNL1 (G protein nucleolar 1)
- GNPAT (glyceronephosphate O-acyltransferase)
- HECTD3 (HECT domain E3 ubiquitin protein ligase 3)
- INPP4B (inositol polyphosphate-4-phosphatase type II B)
- JMJD7 (jumonji domain containing 7)
- KMT2C (lysine methyltransferase 2C)
- LOC105369747 (uncharacterized LOC105369747)
- LRRC37A5P (leucine rich repeat containing 37 member A5, pseudogene)
- MAPRE3 (microtubule associated protein RP/EB family member 3)
- MBLAC2 (metallo-beta-lactamase domain containing 2)
- MDC1 (mediator of DNA damage checkpoint 1)
- MGME1 (mitochondrial genome maintenance exonuclease 1)
- MLLT1 (MLLT1 super elongation complex subunit)
- MTA3 (metastasis associated 1 family member 3)
- MTFP1 (mitochondrial fission process 1)
- MTFR1L (mitochondrial fission regulator 1 like)
- MTRF1L (mitochondrial translation release factor 1 like)
- MZT1 (mitotic spindle organizing protein 1)
- NIPSNAP1 (nipsnap homolog 1)
- NRCAM (neuronal cell adhesion molecule)
- NSL1 (NSL1 component of MIS12 kinetochore complex)
- NUDCD1 (NudC domain containing 1)
- NUMA1 (nuclear mitotic apparatus protein 1)
- PALMD (palmdelphin)
- PATZ1 (POZ/BTB and AT hook containing zinc finger 1)
- PI4K2A (phosphatidylinositol 4-kinase type 2 alpha)
- PLEKHM1 (pleckstrin homology and RUN domain containing M1)
- POLR2K (RNA polymerase II, I and III subunit K)
- PPFIBP1 (PPFIB scaffold protein 1)
- PPIP5K2 (diphosphoinositol pentakisphosphate kinase 2)
- PPP6R3 (protein phosphatase 6 regulatory subunit 3)
- PSIP1 (PC4 and SRSF1 interacting protein 1)
- PTK7 (protein tyrosine kinase 7 (inactive))
- PTPRE (protein tyrosine phosphatase receptor type E)
- RNF114 (ring finger protein 114)
- RPIA (ribose 5-phosphate isomerase A)
- SCPEP1 (serine carboxypeptidase 1)
- SCUBE1 (signal peptide, CUB domain and EGF like domain containing 1)
- SERPINB5 (serpin family B member 5)
- SLC27A2 (solute carrier family 27 member 2)
- SLC38A2 (solute carrier family 38 member 2)
- SMARCA5 (SNF2 related chromatin remodeling ATPase 5)
- SMPDL3B (sphingomyelin phosphodiesterase acid like 3B)
- SPOUT1 (SPOUT domain containing methyltransferase 1)
- STX16 (syntaxin 16)
- STX18 (syntaxin 18)
- TACC3 (transforming acidic coiled-coil containing protein 3)
- TAF4 (TATA-box binding protein associated factor 4)
- TMEM223 (transmembrane protein 223)
- TMEM97 (transmembrane protein 97)
- TNPO2 (transportin 2)
- TP53BP1 (tumor protein p53 binding protein 1)
- TSPYL1 (TSPY like 1)
- TUBB2A (tubulin beta 2A class IIa)
- TUBGCP3 (tubulin gamma complex component 3)
- UBFD1 (ubiquitin family domain containing 1)
- USE1 (unconventional SNARE in the ER 1)
- USP16 (ubiquitin specific peptidase 16)
- USP3 (ubiquitin specific peptidase 3)
- VAMP5 (vesicle associated membrane protein 5)
- WDR89 (WD repeat domain 89)
- YPEL5 (yippee like 5)
- ZC3H8 (zinc finger CCCH-type containing 8)
- ZNF106 (zinc finger protein 106)
- ZNF326 (zinc finger protein 326)

Set: 201T
cell line derived from -666 (Catalogue of Somatic Mutations In Cancer)
Link: https://cellmodelpassports.sanger.ac.uk/passports/SIDM00055
